Organism: Mus musculus
Source: Gene Ontology annotations
Aspect: biological process
Evidence codes: IMP mutant phenotype

Genes annotated directly (1):
- Fbln5 (fibulin 5): involved in, IMP PMID:26399686

GO term: intramembranous bone growth
The increase in size or mass of an intramembranous bone that contributes to the shaping of the bone.
Identifier: GO:0098867
Parent terms: is a bone growth
